GO term: UDP-glucosylation
Species: Bos taurus
Database: Gene Ontology annotations
Description: The covalent attachment of a UDP-glucose residue to a substrate molecule.
Identifier: GO:0097359
Parent terms: is a UDP-alpha-D-glucose metabolic process
Aspect: biological process
Evidence codes: IEA electronic annotation

Genes annotated directly (2):
- UGGT2 (UDP-glucose glycoprotein glucosyltransferase 2): involved in, IEA
- UGGT1 (UDP-glucose glycoprotein glucosyltransferase 1): involved in, IEA
